TG(20:3n6/18:2(9Z,12Z)/20:4(8Z,11Z,14Z,17Z))
Homo sapiens, Harmonizome dataset HMDB Metabolites of Enzymes

Link: http://www.hmdb.ca/metabolites/HMDB53840
Set type: metabolite
Association: protein-metabolite associations by manual literature curation
Measurement: association by literature curation

Genes (34):
DGAT1, CEL, CD36, LIPG, APOA5, P4HB, APOA4, LIPF, LPL, APOC3, CETP, PNLIPRP1, CES1, PLB1, CPT2, MOGAT1, APOA1, SLC27A1, MGLL, PNLIPRP2, LIPA, PNPLA3, LIPC, MOGAT2, DGAT2,
PNLIP, MTTP, APOE, PNPLA4, CPT1B, CPT1A, APOB, LIPE, MOGAT3
